Organism: Homo sapiens
Source: Enrichr library Rare Diseases AutoRIF Gene Lists
Set type: genes associated with a disease
Resource: https://amp.pharm.mssm.edu/geneshot/

Genes (22):
- A2ML1 (alpha-2-macroglobulin like 1)
- BRAF (B-Raf proto-oncogene, serine/threonine kinase)
- CBL (Cbl proto-oncogene)
- CR2 (complement C3d receptor 2)
- HP (haptoglobin)
- HRAS (HRas proto-oncogene, GTPase)
- KRAS (KRas proto-oncogene, GTPase)
- MAK (male germ cell associated kinase)
- MAP2K1 (mitogen-activated protein kinase kinase 1)
- MAP2K2 (mitogen-activated protein kinase kinase 2)
- MAPK3 (mitogen-activated protein kinase 3)
- NF1 (neurofibromin 1)
- NRAS (NRAS proto-oncogene, GTPase)
- PTPN11 (protein tyrosine phosphatase non-receptor type 11)
- RAF1 (Raf-1 proto-oncogene, serine/threonine kinase)
- RASA2 (RAS p21 protein activator 2)
- RIT1 (Ras like without CAAX 1)
- RPS6KA3 (ribosomal protein S6 kinase A3)
- SACS (sacsin molecular chaperone)
- SHOC2 (SHOC2 leucine rich repeat scaffold protein)
- SOS1 (SOS Ras/Rac guanine nucleotide exchange factor 1)
- SPRED1 (sprouty related EVH1 domain containing 1)

Set: Noonan syndrome MAP2K1
